# NHBE

Organism: Homo sapiens
Source: Enrichr library ARCHS4 Cell-lines
Set type: genes most highly and specifically expressed in a cell line or tissue across uniformly processed public RNA-seq samples
Resource: http://amp.pharm.mssm.edu/archs4

Genes (2394):
A2ML1, A4GALT, AADACL2, AASS, ABCA1, ABCA12, ABCA13, ABCA6, ABHD17AP5, ABI3BP, ABLIM3, ACCS, ACKR3, ACKR4, ACOT12, ACP5, ACTA2, ACTBP12, ACTBP14, ACTBP6, ACTBP7, ACTBP9, ACTG1P15, ACTG1P16, ACTG1P18,
ACTG1P19, ACTG1P21, ACTG1P23, ACTR3BP4, ACTRT3, ACVRL1, ADAM12, ADAM20, ADAM23, ADAM28, ADAM30, ADAM33, ADAM8, ADAMTS1, ADAMTS12, ADAMTS15, ADAMTS5, ADAMTS7, ADAMTS7P1, ADAMTS7P3, ADAMTSL1, ADCY4, ADCY8, ADGRF3, ADGRF4,
ADGRG7, ADGRL2, ADGRL4, ADH1A, ADH1B, ADH1C, ADH5P3, ADH7, ADIRF, ADM, ADORA2BP1, ADPRH, ADRA2A, ADRB2, ADRB3, AEBP1, AFAP1, AFAP1L1, AFAP1L2, AGKP1, AHNAK2, AHR, AIG1P1, AK3P5, AKAP3,
AKR1C1, AKR1C3, ALCAM, ALDH1A3, ALDH1L2, ALDH3A1, ALK, ALOX15B, ALPL, ALS2CL, ALX1, AMELX, AMIGO2, AMOTL1, AMPD3, ANGPTL1, ANGPTL2, ANGPTL4, ANK2, ANKDD1B, ANKRD2, ANKRD20A10P, ANKRD29, ANKRD35, ANKRD53,
ANKRD6, ANKRD65, ANKRD7, ANKUB1, ANO1, ANO4, ANOS1, ANOS2P, ANPEP, ANTXR2, ANXA1, ANXA10, ANXA2P1, ANXA2P2, ANXA2P3, ANXA8, ANXA8L1, AOX1, AOX3P, APBA1, APBB1IP, APCDD1L, APLN, APOBEC3G, APOBEC4,
APOD, APOL1, APOL2, APOL3, APOL5, APOL6, AQP1, ARB2BP, ARHGAP20, ARHGAP22, ARHGAP23, ARHGAP24, ARHGAP31, ARHGAP6, ARHGEF28, ARHGEF34P, ARHGEF35, ARHGEF37, ARHGEF40, ARHGEF5, ARL2BPP4, ARL4C, ARL4D, ARL6IP5, ARL9,
ARMCX1, ARMCX2, ARMCX4, ARSA, ARSI, ARSJ, ASB2, ASIC2, ASPHD2, ASPN, ATL1, ATOSB, ATP10A, ATP10D, ATP2B4, ATP5MC1P6, ATP5PBP5, ATP6V0E1P1, ATP6V1G3, ATP8A2P2, ATP8B1, ATRNL1, AUTS2, AXL, AZIN2,
B3GALNT1, B3GALNT1P1, B3GNT8, B3GNT9, BACE2, BANK1, BASP1, BATF2, BCAR3, BCL2L10, BDH2, BDKRB1, BDKRB2, BEND3P2, BEND7P1, BGN, BHLHE41, BHMT2, BICC1, BLID, BLNK, BLOC1S2P1, BLZF2P, BMERB1, BMP2KL,
BMPER, BMS1P3, BNC1, BNIP3P1, BNIP3P8, BOC, BPI, BRD7P4, BRD7P6, BRINP1, BRWD1P3, BST1, BTBD19, BTC, BTF3P12, BTF3P14, BTF3P9, BTG4, BTN3A3, BTNL2, BUD13P1, C1DP1, C1QTNF1, C1QTNF2, C1QTNF5,
C1QTNF7, C1R, C1RL, C1S, C3, C7orf57, C9, CA10, CA12, CAB39L, CACHD1, CACNA1C, CACNA2D1, CADM3, CALD1, CALHM2, CALML3, CAMK1G, CAMP, CAP1P2, CAPG, CAPN14, CAPN3, CAPNS2, CARD16,
CARD6, CASP1, CASP12, CASP4, CATSPERT, CAV1, CAVIN1, CAVIN3, CBLN3, CBR3, CCBE1, CCDC140, CCDC149, CCDC158, CCDC178, CCDC184, CCDC188, CCDC190, CCDC3, CCDC8, CCDC80, CCIN, CCL11, CCL13, CCL2,
CCL21, CCL7, CCL8, CCN1, CCN2, CCN3, CCN4, CCNA1, CCND1, CCND2, CCNHP1, CCT5P1, CD109, CD14, CD151, CD177, CD1D, CD200, CD248, CD27, CD274, CD34, CD40, CD44, CD59,
CD5L, CD6, CD74, CD79B, CD81, CD82, CD9, CDC42EP3, CDC42EP5, CDC42P2, CDC42P4, CDC42P5, CDC50B, CDC50CP, CDCP1, CDH10, CDH11, CDH13, CDH20, CDK14, CDK15, CDKL2, CDKN1A, CDKN2B, CDO1,
CDR1, CDSN, CDY4P, CEACAMP10, CEBPD, CELF2, CEMIP, CERCAM, CERS3, CES4A, CFB, CFH, CFL1P3, CFL1P7, CH25H, CHAD, CHADL, CHI3L1, CHODL, CHPF, CHRDL1, CHST2, CHST3, CHST4, CHSY3,
CIAO2AP1, CIART, CIDEA, CIMAP1B, CIMAP3, CLCA2, CLCA3P, CLCA4, CLCN1, CLDN1, CLDN11, CLDN16, CLDN18, CLDN23, CLEC11A, CLEC2B, CLEC3B, CLIC1P1, CLIC3, CLIP4, CLMP, CLNS1AP1, CLUHP10, CLXN, CMAHP,
CMKLR2, CMPK2, CMYA5, CNGA3, CNN2P4, CNN3, CNOT12, CNTN1, CNTN3, CNTNAP3P2, CNTNAP4, COL11A1, COL12A1, COL13A1, COL14A1, COL16A1, COL17A1, COL1A1, COL1A2, COL21A1, COL22A1, COL3A1, COL4A1, COL4A2, COL4A5,
COL4A6, COL5A1, COL5A2, COL5A3, COL6A1, COL6A2, COL6A3, COL7A1, COL8A1, COL8A2, COPZ2, CORO2B, CORO6, COX6A1P2, COX6CP10, COX6CP14, COX7A1, COXFA4L2, CPA4, CPA6, CPEB2, CPO, CPQ, CPXM2, CRABP2,
CRCT1, CRIP2, CRMP1, CRNN, CROCCP1, CRYAB, CRYBA1, CSF1, CSF2, CSF3, CSPG4, CSPG4P5, CSRNP3, CST1, CST6, CSTA, CT62, CTAGE15, CTAGE8, CTSB, CTSF, CTSK, CTSO, CTSZ, CTTNBP2,
CUL1P1, CUX2, CWH43, CX3CL1, CXCL1, CXCL10, CXCL11, CXCL12, CXCL14, CXCL17, CXCL2, CXCL3, CXCL5, CXCL6, CXCL8, CXCL9, CYB5R2, CYBRD1, CYCSP25, CYCSP28, CYGB, CYP1B1, CYP27A1, CYP27C1, CYP2A6,
CYP2A7, CYP2G1P, CYP2U1, CYP4F24P, CYP4X1, CYP7B1, CYS1, CYTL1, CYYR1, DAPP1, DCAF12L2, DCN, DDI1, DDIT4L, DDX39BP1, DDX3P1, DDX3Y, DDX43P1, DDX55P1, DDX60, DDX60L, DEFB1, DEFB103A, DEFB103B, DEFB108B,
DEFB109B, DEFB109D, DENND2B, DENND2D, DGKA, DGKI, DHX58, DKK1, DKK2, DKK3, DLL1, DMRT2, DMRTA2, DNAAF11, DNAI3, DNAJA4, DNAJB5, DNALI1, DNER, DNM1P51, DOCK10, DOK5, DPP4, DPT, DPYD,
DPYSL3, DRAM1, DRC11, DRGX, DSCAM, DSE, DSEL, DSG3, DST, DTX3, DUOX1, DUOXA1, DUOXA2, DUSP4, DUSP5, DUSP6, DUX4L26, DYNLT4, DYSF, DZIP1, E2F3P1, EBF1, ECM1, ECM2, EDA2R,
EDARADD, EDIL3, EDNRA, EDNRB, EEF1A1P21, EEF1A1P27, EFEMP1, EFEMP2, EFNB1, EFS, EGFL6, EGFR, EHD2, EHD3, EI24P1, EI24P4, EID3, EIF1AY, EIF1P1, EIF1P5, EIF3IP1, EIF4A1P6, EIF4A2P1, ELK3, ELL2P1,
ELOA2, ELOA3BP, ELOA3DP, ELOVL4, EMILIN1, EML2, EMP1, EMP3, ENDOD1, ENG, ENO1P3, ENPP2, ENPP5, ENPP7P12, ENSAP1, ENTPD3, EOGT, EPAS1, EPB41L3, EPDR1, EPGN, EPHA3, EPN3, EPSTI1, ERAP2,
ERCC6, EREG, ERVFRD-3, ERVV-1, ESM1, ESR1, ETHE1, ETS1, ETV1, ETV7, EVA1A, EVA1B, EVC, EVC2, EVPLL, EXT1, EYA1, EYA2, EYA4, F10, F2R, F2RL2, FABP3, FABP5P10, FABP5P12,
FABP7P1, FADS2, FAIM2, FAM107A, FAM114A1, FAM131B, FAM133CP, FAM149A, FAM167A, FAM167B, FAM180A, FAM181B, FAM204CP, FAM20A, FAM20C, FAM216B, FAM228A, FAM25BP, FAM25G, FAM50B, FAM90A11, FAM91A3P, FANK1, FAP, FAS,
FAT2, FAT4, FBLIM1, FBLN1, FBLN2, FBLN5, FBLN7, FBN1, FBN2, FBXL7, FBXO32, FBXO39, FCF1P5, FCGRT, FCRLA, FDPSP1, FDPSP3, FDPSP5, FDPSP7, FDX1P1, FER1L6, FES, FEZ1, FEZF2, FGF1,
FGF10, FGF14, FGF16, FGF2, FGF20, FGF5, FGF7, FGFBP1, FGL2, FHL1, FHOD3, FIBIN, FJX1, FKBP9, FLG, FLI1, FLRT2, FLRT3, FLYWCH1P1, FMN1, FMO1, FMO2, FMO3, FMO4, FMO6P,
FMOD, FN1, FNDC1, FNDC11, FNDC4, FOLR3, FOSL1, FOXC2, FOXL1, FREM3, FRMD6, FSIP1, FST, FSTL1, FSTL3, FUNDC2P4, FYB1, FZD8, G0S2, GABBR2, GAL3ST4, GALC, GALNT14, GALNT18, GALNT5,
GAPDHP27, GAPDHP28, GAPDHP29, GAPDHP31, GAPDHP33, GAPDHP45, GAPDHP46, GAPDHP47, GAPDHP55, GAPDHP59, GAPDHP64, GARIN1A, GARIN4, GARIN6, GAS1, GAS6, GBP1, GBP3, GBP4, GBP6, GBP7, GCG, GCNT1, GCNT4, GCSHP4,
GDF10, GDF5, GDNF, GDPD2, GGTLC4P, GHR, GJA1, GJA1P1, GJA4, GJA5, GJB2, GJB3, GJB4, GJB5, GJB6, GLI3, GLIPR1, GLIPR1L1, GLRA4, GLRB, GLRX, GLRX3P2, GLT8D2, GLULP3, GM2A,
GNA14, GNA15, GNAI2P1, GNG11, GNG12, GNG2, GOLGA2P4, GOLGA6A, GOLGA6L6, GPAA1P2, GPC1, GPC4, GPNMB, GPR141, GPR150, GPR153, GPR176, GPR39, GPR4, GPR68, GPR79P, GPR84, GPR87, GPRASP1, GPX1P2,
GPX3, GPX7, GPX8, GRAMD2B, GREM2, GRHL3, GRIA3, GRIN2A, GRIP2, GRK5, GRP, GSC, GSDMC, GSDMD, GSDME, GSN, GSPT2, GSTM5, GSTP1P1, GSTT2, GSTT2B, GTF2A1L, GTF2F2P1, GTF3AP2, GUCA1A,
GUCY1A2, GUCY1B1, GUCY2D, GYPC, GYS2, H1-9P, H2AZP6, H3-7, H3P4, H4C6, HACD4, HAS1, HAS2, HAS3, HCAR2, HCAR3, HCG22, HCG4, HCG4B, HCG4P11, HCG4P5, HCG4P7, HCG4P8, HCRTR2, HDAC1P2,
HDAC9, HDX, HEATR9, HECW2, HEG1, HEPH, HEPHL1, HERC2P7, HERC6, HES2, HES5, HFE, HGF, HHIPL1, HIC1, HIGD1AP10, HIGD1AP9, HLA-B, HLA-DPA1, HLA-DRB1, HLA-DRB5, HLA-F, HLA-G, HLA-K, HLA-V,
HMCN1, HMGA2, HMGB3P1, HMGB3P15, HMGB3P20, HMGB3P26, HMGB3P5, HMGB3P6, HMGB3P7, HMGB3P8, HMGN1P20, HMGN2P3, HMGN2P35, HMGN2P6, HNRNPA1P13, HNRNPA1P2, HNRNPA1P29, HNRNPA1P34, HNRNPA1P53, HNRNPA1P71, HNRNPA1P72, HNRNPA3P2, HOMER3, HORMAD1, HPSE2,
HRNR, HS3ST2, HSBP1P2, HSD11B1, HSD17B14, HSD17B3, HSD17B7P1, HSFY1, HSFY2, HSFY3P, HSP90B3P, HSPA8P16, HSPA8P4, HSPB2, HSPB6, HSPB7, HSPB8, HSPE1P13, HSPE1P26, HSPG2, HTR1B, HTR1DP1, HTR7, HTRA1, HYDIN,
HYDIN2, ICAM1, IDO1, IFFO1, IFI16, IFI27, IFI27L2, IFI44, IFI44L, IFI6, IFIH1, IFIT1, IFIT1B, IFIT2, IFIT3, IFIT5, IFIT6P, IFITM1, IFITM3, IFITM9P, IFNA1, IFNA13, IFNB1, IFNE, IFNL3,
IFNWP19, IGF2, IGFBP2, IGFBP4, IGFBP5, IGFBP6, IGFBP7, IGFL3, IGFN1, IGSF22, IKBKE, IKZF2, IL13RA2, IL15RA, IL1A, IL1B, IL1R1, IL1R2, IL1RN, IL20RA, IL31RA, IL33, IL34, IL36G, IL36R,
IL36RN, IL4R, IL5, IL6, IL7, IMP3P2, IMPDH1P11, INHBA, INKA1, INMT, INMT-MINDY4, INPP4B, INSYN2A, INSYN2B, IPCEF1, IPO7P2, IQCF2, IQSEC3, IRAG1, IRAK3, IRF6, IRF7, IRF9, IRS1, IRX1,
ISLR, ISM1, ITGA10, ITGA11, ITGA2, ITGA3, ITGA4, ITGA5, ITGA7, ITGA8, ITGB3, ITGB6, ITGB8, ITGBL1, ITM2A, ITPKB, IVL, IZUMO1R, JAG1, JCAD, JCHAIN, JPH2, KCNA1, KCNH7, KCNIP1,
KCNIP3, KCNJ12, KCNK2, KCNMA1, KCNQ3, KCNQ5, KCNS1, KCNS2, KCNS3, KCNT2, KCTD12, KCTD16, KCTD4, KDM5D, KHSRPP1, KIAA1217, KIAA1549L, KIAA1755, KIF26B, KIRREL1, KITLG, KL, KLF17P2, KLF4, KLF7,
KLF7P1, KLF8, KLHDC1, KLHDC7B, KLHL29, KLHL3, KLHL40, KLK12, KLK5, KLK9, KLRC1, KNCN, KPRP, KRABD1, KRT14, KRT16, KRT16P1, KRT16P2, KRT16P3, KRT16P4, KRT16P5, KRT16P6, KRT17, KRT17P1, KRT17P2,
KRT17P3, KRT17P6, KRT18P34, KRT18P60, KRT19, KRT19P1, KRT19P2, KRT19P3, KRT19P4, KRT223P, KRT24, KRT27, KRT3, KRT31, KRT33B, KRT34, KRT5, KRT6A, KRT6B, KRT7, KRT71, KRT72, KRT74, KRT75, KRT76,
KRT77, KRT78, KRT79, KRT82, KRT84, KRT8P13, KRT8P18, KRT8P25, KRT8P26, KRT8P29, KRT8P4, KRT8P9, KRT9, KRTAP1-5, KRTAP2-3, KY, L1CAM, L1TD1, LACC1, LAMA1, LAMA2, LAMA3, LAMA4, LAMB2, LAMB3,
LAMC2, LAMP5, LARP6, LAYN, LCE1C, LCE3D, LCE3E, LDB2, LDHAL6B, LDHAP1, LDHAP2, LDHAP5, LDHBP2, LDLRAD2, LEP, LEPR, LGALS1, LGALS3, LGALS3BP, LGALS7, LGALS7B, LGALS9B, LGALS9C, LGR6, LHFPL1,
LHFPL6, LIF, LIMA1, LMO7DN, LMOD1, LOX, LOXL1, LOXL2, LPAR1, LPAR6, LPXN, LRIG3, LRP1, LRP10, LRRC17, LRRC32, LRRC43, LRRC4C, LRRC66, LRRK2, LRRN3, LRRN4CL, LSM3P4, LSP1, LTBP1,
LTBP2, LTV1P1, LUM, LURAP1, LURAP1L, LXN, LY75, LY75-CD302, LY96, LYNX1, LYPD3, M1AP, MAB21L1, MAB21L2, MAF, MAGEH1, MAGOH3P, MAL, MALL, MAMDC2, MAP10, MAP1A, MAP1LC3A, MAP1LC3BP1, MAP2,
MAP2K1P1, MAP3K6, MAP3K7CL, MAP6, MAP9, MAPK10, MARCHF4, MARCKSL1P1, MARK1, MARK3P1, MARVELD1, MATN4, MBL1P, MBP, MCC, MDFI, MDFIC, MDGA1, ME3, MEDAG, MEGF6, MEIS3P1, MEIS3P2, MEOX1, MESTP1,
MFAP2, MFAP4, MFAP5, MFGE8, MFRP, MGAM, MGARP, MGAT4D, MGLL, MGP, MICAL2, MICOS10P2, MICOS10P3, MICU3, MID2, MILR1, MKRN5P, MME, MMP1, MMP10, MMP12, MMP14, MMP17, MMP19, MMP2,
MMP27, MMP28, MMP3, MN1, MOB3C, MOV10L1, MOXD1, MR1, MRC2, MRGPRF, MRGPRX3, MROH3P, MROH9, MRPL37P1, MRPL49P2, MRPL9P1, MRPS10P1, MRPS33P2, MRPS36P2, MSC, MSGN1, MSNP1, MSRB3, MT1B, MT1E,
MT1H, MT1HL1, MT1JP, MT1L, MT1M, MT2A, MTATP6P16, MTATP6P26, MTCL3, MTCO1P45, MTCO2P16, MTCO3P1, MTCO3P17, MTCO3P43, MTMR11, MTMR9LP, MTND1P15, MTND1P16, MTND2P26, MTND3P10, MTND4LP14, MTND4P10, MTND5P12, MTND5P15, MTND5P16,
MTND5P28, MTND6P5, MTRF1LP2, MTRNR2L10, MTRNR2L11, MTRNR2L13, MTRNR2L2, MTRNR2L4, MTRNR2L6, MTRNR2L7, MTSS1, MUSK, MVP, MX1, MXRA5, MXRA5Y, MXRA7, MXRA8, MYH16, MYL12BP3, MYL6P3, MYL9, MYO1D, MYO1E, MYO5BP1,
MYOF, MYOZ1, MYOZ2, MYZAP, NAALADL1, NACAD, NAGS, NAP1L2, NAP1L3, NAP1L5, NAT2, NAV1, NBL1, NCF1C, NCF2, NDN, NDRG1, NDUFB10P2, NDUFB4P1, NDUFB4P11, NDUFB4P3, NDUFS6P1, NECAP1P2, NECTIN1, NEFM,
NEK10, NEK11, NENFP2, NFASC, NFATC4, NFIB, NFKBIZ, NGF, NHLH2, NHLRC1, NHS, NHSL2, NIBAN1, NIBAN2, NID2, NIPAL2, NIPAL4, NKAPL, NKX2-8, NLGN4X, NLGN4Y, NLRC5, NLRP1, NLRP10, NLRP3P1,
NMD3P1, NME5, NMNAT2, NMRK1, NNMT, NOD2, NODAL, NOP56P1, NOS2P2, NPM1P13, NPM1P29, NPM1P41, NPM1P47, NPR2, NPY2R, NR0B1, NRCAM, NRG1, NRK, NRP1, NT5C1B, NT5E, NTAN1P3, NTF3, NTF4,
NTM, NTN1, NTNG1, NTNG2, NTRK2, NUDT10, NUDT11, NUPR1, NXN, NXPE1, NXPE4, NXPH3, NYNRIN, OAF, OAS1, OAS2, OAS3, OASL, OGFRL1, OLFM5P, OLFML1, OLFML2A, OLFML2B, OLFML3, OMD,
OPTN, OR10A3, OR10A6, OR10AE1P, OR10V2P, OR10Y1P, OR13D3P, OR2A1, OR2A42, OR2A7, OR2A9P, OR2AE1, OR2W4P, OR52B3P, OR52B4, OR52B5P, OR52B6, OR52H1, OR52H2P, OR52K3P, OR52N2, OR52N3P, OR52N4, OR52P1, OR52T1P,
OR52V1P, OR56B1, OR56B2, OR5BA1P, OR7A19P, OR7E13P, OR7E2P, OSBPL5, OSMR, OSR1, OSR2, OSTCP6, OTUD4P1, OVCH1, OVCH2, OXCT2P1, OXTR, P2RX6, P3H3, PABPC1P4, PABPC5, PAIP1P1, PAK3, PALLD, PALM2AKAP2,
PAMR1, PANX1, PAPLN, PAPPA, PAPPA2, PAPSS2, PARP10, PARP14, PARP9, PARVA, PATE1, PAX3, PAX8, PAX9, PCDH18, PCDH7, PCDHB4, PCDHB7, PCDHGA10, PCDHGA11, PCDHGA12, PCDHGA2, PCDHGA4, PCDHGA7, PCDHGA9,
PCDHGB4, PCDHGB5, PCDHGB7, PCDHGB9P, PCDHGC3, PCDHGC4, PCDHGC5, PCNAP1, PCNPP5, PCOLCE, PCOLCE2, PCYT1B, PDC, PDCD1LG2, PDCL3P3, PDE1A, PDE1C, PDGFC, PDGFD, PDGFRA, PDGFRB, PDLIM2, PDLIM4, PDPN, PDSS1P1,
PDZK1IP1, PDZRN3, PEAR1, PEBP4, PENK, PGAM1P1, PGAM1P4, PGAM1P9, PGAP4, PGF, PGLYRP3, PGLYRP4, PHACTR3, PHB1P16, PHETA2, PHEX, PHLDA1, PHLDA3, PHLDB2, PHYHIPL, PI16, PI3, PID1, PIK3IP1, PIWIL1,
PKD1L1, PKD2, PKIA, PKP1, PLA1A, PLA2G4A, PLA2G4E, PLA2G5, PLA2R1, PLAAT4, PLAAT5, PLAC9, PLAT, PLAU, PLB1, PLCB4, PLCD1, PLCD4, PLCH2, PLCL2, PLCXD3, PLEC, PLEKHA4, PLEKHF1, PLEKHG5,
PLEKHO2, PLK3, PLLP, PLOD2, PLPP4, PLSCR2, PLSCR4, PLTP, PLXDC2, PLXNA2, PML, PNLDC1, PNLIP, PNLIPRP3, PNMA8B, PODN, PODNL1, POM121L9P, POPDC1, POPDC2, POSTN, POU2F2, POU5F1P5, PPATP1, PPEF2,
PPFIA2, PPIAP2, PPIAP3, PPIEL, PPL, PPP1R14C, PPP1R18, PPP1R2P1, PPP1R3C, PPP1R3G, PPP1R8P1, PPP4R4, PRB1, PRB2, PRB3, PRB4, PRCD, PRDM5, PRDM8, PRDX3P4, PRELID3BP7, PRELID3BP8, PRH2, PRICKLE2, PRKG1,
PRKG2, PRKY, PRNP, PRPH2, PRR13P1, PRR13P3, PRR13P4, PRR16, PRR32, PRR5L, PRRX1, PRRX2, PRSS12, PRSS23, PRSS3, PRSS35, PRTFDC1, PRUNE1P1, PRUNE2, PSG1, PSG10P, PSG3, PSG4, PSG5, PSG6,
PSG7, PSG9, PSMA2P2, PSMB8, PSMB9, PSORS1C1, PSORS1C2, PTCHD4, PTGDR, PTGER1, PTGER2, PTGER3, PTGER4, PTGES, PTGES3P1, PTGFR, PTGIS, PTGS1, PTGS2, PTHLH, PTK2B, PTN, PTP4A1P3, PTPN13, PTPN20,
PTPN20CP, PTPN2P2, PTPRD, PTPRG, PTPRM, PTPRO, PTPRQ, PTPRZ1, PTTG1P1, PTX3, PXDC1, PXDN, PXDNL, PYCARD, PYROXD2, QPCT, QRSL1P2, QSOX1, RAB11FIP5, RAB34, RAB37, RAB38, RAB43, RAB44, RAB7B,
RAD17P2, RAD1P2, RAET1G, RAET1L, RAF1P1, RAG1, RAMP3, RANBP3L, RANP5, RANP7, RAP1BP1, RAPGEF3, RAPSN, RARRES1, RARRES2, RASSF10, RASSF8, RASSF9, RBM17P2, RBM24, RBMS1P1, RBMS2, RBMS3, RBMXP4, RBPJL,
RBPMS2P1, RCAN2, RCBTB2, RCN3, REC8, RECK, RELB, REM1, RET, RFLNA, RFPL4AP6, RFTN1, RFX8, RGL1, RGMB, RGS11, RGS18, RGS3, RGS4, RGS7, RHBDF1, RHCG, RHOD, RHOJ, RIGI,
RIN1, RIN2, RIPK3, RIPPLY2, RNASE4, RNASE7, RNASE8, RNASEH2CP1, RND3, RNF11P2, RNF144B, RNF152, RNF175, RNF180, RNF225, RNLS, ROBO3, ROBO4, RORB, RPEP1, RPEP3, RPEP6, RPL10AP1, RPL11P5, RPL12P29,
RPL12P49, RPL13AP17, RPL17P25, RPL17P40, RPL17P41, RPL17P45, RPL21P12, RPL21P127, RPL21P23, RPL21P44, RPL21P8, RPL21P9, RPL23AP1, RPL23AP19, RPL23AP28, RPL23AP30, RPL23AP44, RPL23AP49, RPL23AP69, RPL23AP76, RPL23AP83, RPL23AP89, RPL23P11, RPL24P7, RPL26P9,
RPL29P19, RPL29P22, RPL29P28, RPL30P4, RPL31P47, RPL34P21, RPL36AP21, RPL36AP33, RPL36AP53, RPL36P18, RPL3P1, RPL3P12, RPL3P6, RPL5P11, RPL5P18, RPL6P12, RPL7AP28, RPL7AP3, RPL7AP57, RPL7L1P1, RPL7L1P9, RPL9P3, RPLP0P7, RPS12P5, RPS15AP16,
RPS17P5, RPS20P15, RPS20P2, RPS20P31, RPS23P6, RPS23P9, RPS26P21, RPS27P16, RPS3AP32, RPS3P7, RPS4Y1, RPS4Y2, RPS5P2, RPS6KA2, RPS6P22, RPSAP27, RPSAP38, RPSAP41, RPSAP50, RPSAP52, RPSAP70, RPTN, RRAD, RRAS, RRN3P2,
RSAD2, RSPO1, RSPO2, RSU1P3, RTL1, RTL5, RTL8B, RTP4, RUNX2, RXFP1, RYKP1, S100A11, S100A11P1, S100A12, S100A16, S100A2, S100A3, S100A4, S100A5, S100A6, S100A7, S100A7A, S100A8, S100A9, SAA1,
SAA2, SAA2-SAA4, SACK1A, SACK1C, SALL4P7, SAMD13, SAMD14, SAMD4A, SAMD9, SAMD9L, SAP18P2, SBSN, SCARA3, SCARA5, SCDP1, SCEL, SCG2, SCG5, SCGB1C1, SCN2A, SCN2B, SCN4B, SCN9A, SCPEP1, SDC1,
SDC4, SDCBP2, SDHCP3, SDK2, SDR42E1, SDR9C7, SEC14L2, SEC16B, SECTM1, SELENOM, SELL, SELP, SELPLG, SEMA3A, SEMA3C, SEMA3D, SEMA3F, SEMA5A, SEMA6D, SEPHS1P6, SEPTIN10P1, SERINC2, SERP2, SERPINB12, SERPINB13,
SERPINB2, SERPINB3, SERPINB4, SERPINB7, SERPINB8, SERPINE1, SERPINE2, SERPINF1, SERPING1, SERTAD4, SESN3, SETBP1, SETP12, SETP6, SFPQP1, SFRP1, SFRP2, SFRP4, SFTPD, SGCB, SGCD, SGCZ, SGIP1, SGMS2, SH2D5,
SH3PXD2A, SH3PXD2B, SH3RF2, SH3RF3, SHC1P1, SHC3, SHISA4, SHISAL1, SHLD2P2, SHROOM2P1, SHROOM4, SIGLEC1, SIRPA, SIRPAP1, SIRPB1, SIX1, SIX2, SIX6, SLAMF8, SLAMF9, SLC10A6, SLC12A1, SLC15A3, SLC16A2, SLC16A3,
SLC16A4, SLC17A9, SLC1A1, SLC1A7, SLC22A14, SLC22A15, SLC22A17, SLC22A3, SLC26A7, SLC28A3, SLC2A10, SLC2A12, SLC2A3P2, SLC2A6, SLC2A9, SLC31A2, SLC38A4, SLC38A5, SLC39A13, SLC44A2, SLC46A3, SLC49A3, SLC4A11, SLC66A1LP, SLC6A15,
SLC6A17, SLC6A5, SLC7A4, SLC7A8, SLC8A1, SLC9A3P3, SLC9A9, SLC9C1, SLCO3A1, SLFN11, SLFN12, SLFN13, SLFN5, SLIT2, SLIT3, SLITRK6, SLPI, SMIM10L2A, SMIM10L2B, SMPD1, SMTN, SMTNL1, SNAI2, SNED1, SNPH,
SNRPCP19, SNRPCP4, SNRPGP1, SNRPGP12, SNRPGP18, SNRPGP5, SNRPN, SNURF, SNX21, SNX33, SNX7, SOD3, SORCS2, SOX15, SP110, SPA17P1, SPARC, SPARCL1, SPATA18, SPATA20P1, SPDEF, SPEG, SPESP1, SPHK1, SPINK7,
SPO11, SPOCD1, SPOCK1, SPON1, SPRED3, SPRR1A, SPRR1B, SPRR2A, SPRR2D, SPRR2E, SPRR2G, SPRR3, SPRR4, SPSB1, SPTBN5, SPTLC1P1, SQOR, SRGN, SRPX, SRPX2, SRY, SSPN, SSX13P, ST13P11, ST6GALNAC2,
ST6GALNAC3, ST6GALNAC5, STARD5, STAT2, STAT6, STATH, STBD1, STC1, STEAP1, STEAP1B, STING1, STK25P1, STK32A, STK32B, STON1, STON2, SUCLG2P2, SUGCT, SULF1, SULF2, SULT1C3, SUPT20HL1, SUPT20HL2, SUSD3, SVEP1,
SVIL, SVIL2P, SYDE1, SYF2P2, SYNC, SYNPO, SYNPO2, SYT11, TACR2, TACSTD2, TAF9BP2, TAGLN, TAGLN2P1, TAGLN3, TAP1, TAPBPL, TAS2R62P, TAX1BP3, TBC1D2, TBC1D21, TBC1D3F, TBCAP2, TCEA1P1, TCEAL2, TCEAL3,
TCEAL6, TCEAL7, TCF4, TCF7L1, TCN2, TDRD1, TDRD9, TDRP, TEKT1, TENM2, TENM3, TENM4, TERF1P3, TEX101, TEX26, TFAP2A, TFAP2C, TFEC, TFPI2, TG, TGFB1I1, TGFB3, TGFBI, TGFBR2, TGM1,
TGM2, TH, THAP12P1, THAP12P7, THAP12P8, THBD, THBS1, THBS2, THBS3, THNSL2, THSD1, THSD4, THY1, TICAM2, TIMP1, TIMP3, TIMP4, TINAGL1, TLDC2, TLR1, TLR2, TLR3, TLR4, TMBIM1, TMED10P2,
TMED11P, TMED7-TICAM2, TMEM100, TMEM119, TMEM14EP, TMEM154, TMEM171, TMEM196, TMEM200A, TMEM200B, TMEM204, TMEM229B, TMEM233, TMEM255B, TMEM26, TMEM35A, TMEM40, TMEM47, TMEM61, TMEM92, TMPRSS11D, TMPRSS11E, TMPRSS11F, TMSB4XP4, TMSB4Y,
TMTC1, TMX2P1, TNC, TNF, TNFAIP3, TNFAIP6, TNFRSF10C, TNFRSF10D, TNFRSF11B, TNFRSF14, TNFRSF25, TNFRSF6B, TNFSF10, TNFSF11, TNFSF12, TNFSF15, TNFSF18, TNPO1P3, TNS2, TNS3, TNS4, TOMM20P2, TOP1P1, TP53AIP1, TP63,
TPBG, TPM2, TPRG1, TPT1P1, TPT1P10, TPT1P11, TPT1P14, TPT1P3, TPT1P4, TPT1P5, TPT1P6, TPT1P8, TRAF1, TRAM1L1, TRANK1, TRBV29OR9-2, TREM2, TREML1, TREX1, TRIL, TRIM21, TRIM22, TRIM29, TRIM34, TRIM46,
TRIM51JP, TRIM6-TRIM34, TRIM61, TRMT112P3, TRPA1, TRPM3, TRPV4, TSHZ3, TSPAN1, TSPAN11, TSPAN4, TSPAN5, TSPO, TSPYL5, TSSK1B, TTC3P1, TUBA3GP, TUBAP1, TUBB3P1, TUBB8P10, TUBB8P11, TUSC1, TWIST1, TWIST2, TXLNGY,
TXNP1, TXNP6, TYMP, UBA7, UBE2CP3, UBE2D3P2, UBE2D3P3, UBE2L4, UBE2L6, UBL4B, UBL5P4, UBQLN3, UCHL1, UCN2, UGT1A5, UHRF2P1, UNGP3, UPK1B, UPP1, UQCRHP3, USP17L4, USP17L7, USP53, USP9Y, UTY,
VAMP5, VASN, VCAM1, VCAN, VDR, VEGFC, VEPH1, VGLL1, VGLL3, VILL, VIM, VIT, VMO1, VNN1, VPS26BP1, VSIR, VSTM2A, VSTM2L, VSTM5, VTI1BP1, VTI1BP3, VWA2, VWA5A, WASF1P1, WFDC12,
WFDC5, WLS, WNT16, WNT5A, WNT5B, WNT7A, WTAPP1, XDH, XG, XKR6, XPNPEP2, XYLT1, YAP1, YAP1P1, YBX1P3, YBX1P7, YBX3P1, YPEL4, YWHAZP7, YWHAZP8, ZBED2, ZBTB45P2, ZBTB47, ZBTB7C, ZDHHC1,
ZDHHC4P1, ZFHX4, ZFP28, ZFP3, ZFP57, ZFY, ZKSCAN7, ZMYND12, ZNF132, ZNF135, ZNF154, ZNF229, ZNF287, ZNF300P1, ZNF334, ZNF354C, ZNF385D, ZNF402P, ZNF415, ZNF418, ZNF454, ZNF469, ZNF502, ZNF516, ZNF532,
ZNF560, ZNF587P1, ZNF662, ZNF663P, ZNF671, ZNF677, ZNF705A, ZNF732, ZNF750, ZNF75BP, ZNF812P, ZNF839P1, ZNF880, ZNF962P, ZP2, ZPLD1, ZPR1P1, ZSCAN18, ZSCAN23
